cog-1 (Homeobox domain-containing protein)
Caenorhabditis elegans, TransmiR v3, literature

Activated microRNAs (1):
- cel-mir-273: PMID 16099833
